HLA-L
Homo sapiens, miEAA, NPInter mature

microRNAs (14):
- hsa-miR-28-3p
- hsa-miR-424-5p
- hsa-miR-423-5p
- hsa-miR-103a-2-5p
- hsa-miR-15b-5p
- hsa-miR-3129-5p
- hsa-miR-3139
- hsa-miR-497-3p
- hsa-miR-708-3p
- hsa-miR-199b-5p
- hsa-miR-503-3p
- hsa-miR-199a-5p
- hsa-miR-16-1-3p
- hsa-miR-195-3p
